# COLO-320

Organism: Homo sapiens
Source: Enrichr library DepMap CRISPR GeneDependency CellLines 2023
Set type: genes whose CRISPR knockout reduces the fitness of a cancer cell line
Resource: https://depmap.org/

Genes (346):
AASDHPPT ABHD11 ABHD13 ACTR3C ADSS2 AK3 AKAP8L AMIGO3 AMY2A ANP32E AP3S1 ARF3 ARFGEF1 ARHGAP11A ARHGEF2 ARL4D ARPC2 ASCC3 ASPM ATP23 ATP5MK ATP5PF AURKAIP1 BAIAP2 BIRC6
BRCA2 C11orf91 C2orf68 CAB39 CACNB3 CACNG2 CASC3 CAST CATSPER1 CCND2 CDIN1 CDK6 CENPF CEP152 CEP55 CEP85 CHKA CHTF18 CIC CIMIP2A CIT CITED4 CKS2 CLDN19 CLK2
CNOT6L CNOT9 CNPY2 COA5 COASY COG2 COG4 COG6 COX11 COX18 COX6B1 CPNE7 CSH2 CTNNB1 CUBN CYB5R4 CYC1 CYP26A1 DARS2 DDC DEF8 DEFB129 DHRS1 DHRS4 DIP2B
DKK1 DNAJC10 DNAJC30 DPM2 DUXA EEFSEC EMC1 EMC4 EPOP ERAL1 EXOC8 FAIM FAM50A FAM53A FANCF FDX1 FERMT2 FGD6 FLII FOXO3 GABPB2 GAL3ST4 GGACT GLRX3 GLRX5
GNAI2 GOT2 GPATCH2 GPX8 GSTM3 H1-2 H2AC25 H3-3B H3C6 H4C7 HAP1 HARS2 HDHD3 HEMK2 HES7 HEXIM1 HIGD2A HK2 HNRNPA1 HNRNPA1L2 HNRNPR HNRNPUL2 HOXB8 HOXC10 HSF1
ICE2 ID2 IDH3A IGF1R IGSF3 IL17RD IL18 IRS2 ITGA1 ITGAV ITGB5 JMJD6 JUNB KBTBD2 KCNJ9 KIF14 KLF5 KLHL13 KNTC1 KPNA2 KRAS KRTAP4-9 KRTAP9-6 LELP1 LGALS14
LGALS7B LRRC1 LSM14A LST1 LTB4R LUC7L2 LYRM2 MAP1LC3B MAP3K11 MAP3K20 MAPK6 MARCHF9 MBTD1 MDM2 MEIOC MEIS1 METTL15 METTL17 MGAT2 MIOS MIX23 MKRN1 MLX MPV17L2 MRM2
MRPL14 MRPL17 MRPL22 MRPL50 MRPL54 MRPL58 MRPL9 MRPS15 MRPS18B MRPS26 MRPS30 MRPS6 MT1A MT1X MT2A MUC20 MYO9B MZT2A NAA30 NAA38 NACA2 NDUFA5 NDUFAF4 NDUFB4 NDUFB6
NDUFB8 NFKBIE NFRKB NIPAL2 NLRP6 NOA1 NOAZFP NOTO NSMCE4A NSRP1 NUP35 OR10G8 OR2A14 OR2T2 OR4K1 OR4N2 OR6C6 OR6K2 OR7G2 ORC3 OSBPL1A PANK2 PANK3 PAPPA PCBD2
PCM1 PCYT2 PDCD6IP PDE12 PEX5L PGAP6 PGP PIK3CA PLCXD2 POLE3 PPCS PPFIA2 PPP1R3E PRRC2A PSG4 PSPC1 PTBP1 RAB10 RAB11A RAB14 RAB34 RABL2A RANBP1 RARS2 RBM15
REC8 RFWD3 RFXAP RGP1 RHBDF1 RNASEH2A RNF168 RNF40 RPUSD4 RRAGA RSPH9 RUNX2 SCARF2 SCYL1 SDHAF1 SDHB SEPHS2 SEPSECS SEPTIN9 SERF2 SETD5 SETX SH3BP5L SLC20A1 SLC25A10
SLC25A18 SLC25A27 SLC25A38 SLC25A51 SLC2A1 SLC30A7 SLC39A10 SLC46A3 SLC4A1AP SLC4A7 SLFNL1 SLIRP SMS SNX32 SOWAHC SPAG5 SPIC SSBP1 STAC3 STAT5A STEAP2 STK40 STN1 STRN4 SVBP
TAFA5 TAS2R46 TBC1D28 TBX1 TCERG1 TEN1 TLCD1 TM9SF2 TMED5 TMEM167A TMEM240 TMEM97 TOX4 TRIM9 TSACC TSFM TWF1 TXNRD1 UAP1 UBA6 UBE2J2 UBN1 UFM1 UGP2 UGT1A8
UMPS UQCC1 UQCRB UQCRQ USP18 USP25 UXS1 VOPP1 VPS26A VPS53 VPS54 WDR54 WDR83OS WDTC1 WNT5B YEATS2 YTHDF2 ZBTB7A ZFC3H1 ZNF469 ZRANB2
